Organism: Homo sapiens
Source: miEAA, HMDD precursor

microRNAs (2):
- hsa-mir-483
- hsa-mir-21

microRNA set: Frailty
